# pulmonary aspergilloma

Organism: Xenopus tropicalis
Source: Alliance of Genome Resources disease annotations
Evidence codes: IEA electronic annotation

An aspergillosis that presents as a clump of tangled mass of Aspergillus fungus fibres, blood clots, and white blood cells, which exists in the cavities of the lungs that develop in an area of previous lung disease or lung scarring.

Associated genes (1):
- ptx3 (pentraxin 3): marker via orthology, IEA based on PTX3 (Hsa)

Identifier: DOID:0050153
Parent terms: is a invasive aspergillosis
